nutrient uptake: decreased rate (L-leucine)
Saccharomyces cerevisiae S288C, Saccharomyces Genome Database phenotype annotations

Parent terms: is a nutrient uptake: decreased rate

Genes whose perturbation gives this phenotype (6):
- MTC2 (Mtc2p): null, classical genetics, high pressure (25MPa), rate of leucine transport, reduced to 38% by high pressure perturbation in wt cells, is further redu PMID:31797992
- MTC4 (Mtc4p): null, classical genetics, high pressure (25MPa), rate of leucine transport, reduced to 38% by high pressure perturbation in wt cells, is further redu PMID:31797992
- CSF1 (Csf1p): null, classical genetics, high pressure (25MPa), rate of leucine transport, reduced to 38% by high pressure perturbation in wt cells, is further redu PMID:31797992
- DLT1 (Dlt1p): null, classical genetics, high pressure (25MPa), rate of leucine transport, reduced to 38% by high pressure perturbation in wt cells, is further redu PMID:31797992
- MAY24 (May24p): null, classical genetics, high pressure (25MPa), rate of leucine transport, reduced to 38% by high pressure perturbation in wt cells, is further redu PMID:31797992
- MTC6 (Mtc6p): null, classical genetics, high pressure (25MPa), rate of leucine transport, reduced to 38% by high pressure perturbation in wt cells, is further redu PMID:31797992
